Compound: Sphingosine-1-phosphate (d18:1)
Species: Homo sapiens
Database: Probes & Drugs

Targets (13):
- S1PR4 (sphingosine-1-phosphate receptor 4): agonist; biochemical pActivity 7.17; cellular pActivity 7.56
- TMEM97 (transmembrane protein 97): biochemical pActivity 6.17
- SIGMAR1 (sigma receptor chaperone 1): biochemical pActivity 5.22
- GPR63 (G protein-coupled receptor 63): agonist; biochemical pActivity 6.14
- S1PR5 (sphingosine-1-phosphate receptor 5): agonist; biochemical pActivity 8.15; cellular pActivity 8.7
- GPR3 (G protein-coupled receptor 3): agonist; biochemical pActivity 7.4
- GPR12 (G protein-coupled receptor 12): agonist; biochemical pActivity 6.24
- S1PR3 (sphingosine-1-phosphate receptor 3): agonist; biochemical pActivity 9.02; cellular pActivity 8.92
- S1PR2 (sphingosine-1-phosphate receptor 2): agonist; biochemical pActivity 7.87; cellular pActivity 8.54
- P2RY10 (P2Y receptor family member 10): agonist; biochemical pActivity 7.3
- TSPO (translocator protein): biochemical pActivity 5.51
- GPR6 (G protein-coupled receptor 6): agonist; biochemical pActivity 7.46
- S1PR1 (sphingosine-1-phosphate receptor 1): agonist; biochemical pActivity 9.4; cellular pActivity 8.7
